PID_IFNG_PATHWAY
Rattus norvegicus, MSigDB C2, Enrichment Map gene sets

Note: members projected from human orthologs

Genes (37):
Rap1a, Stat3, Camk2g, Rap1b, Pias1, Crkl, Cbl, Il1b, Mapk3, Ptpn11, Pias4, Map2k1, Pik3r1, Smad7, Ptpn2, Cebpb, Prkcd, Ifng, Dapk1, Irf1, Camk2b, Casp1, Mapk1, Akt1, Camk2a,
Ifngr1, Mtor, Jak2, Map3k11, Ptges2, Stat1, Jak1, Crebbp, Map3k1, Irf9, Camk2d, Socs1
